ZNF551 (zinc finger protein 551)
Homo sapiens, ChEA3 tissue library, adipose

Content: genes co-expressed with the factor in samples of this tissue

Co-expressed genes (300):
ZNF324 SLC35D4 GRK4 AC004980.7 RBBP4P1 UBE2Q2P16 WFDC11 CTSV FAM86B3P NEU3 ESYT3 CALM2P2 RP11-608O8.2 RP11-889L3.1 RP11-134E15.2 SHLD2P2 CTC-329H14.1 ZNF77 RSU1P1 KRT8P15 ZNF14 TOX4P1 GLRX3P2 RP5-837J1.1 RP11-288G3.3
AC012512.1 ABHD17AP4 ENPP7P9 ZNF28 UBE2HP1 TMC1 SPATA31C1 RP11-490H24.5 TSSK6 OTOGL RP11-468E2.2 RP11-212P7.1 C2orf42 EPHA1 MOV10L1 DDI2 NLRP12 ZNF689 NXF3 GCNT2 CGAS SP6 DNAJB5P1 RAC1P2 DUSP28
CTD-3092A11.1 RP11-411B6.6 MED23 TCAP BSN CATSPERH SUPT16HP1 SPDYE6 ANKRD42 RAG1 RP11-69H7.2 TMC2 ZNF653 SNHG33 VTI1A MROH8 ARHGAP11B DGCR5 ZNF845 ACTR5 RP11-226E21.4 TRAPPC8 FAM229B TBC1D31 ZNF813
PDZK1IP1 ACTR8 UIMC1 ZNF234 BCS1L R3HCC1L CHD7 KCTD6 PALM2AKAP2 LMTK2 NBAS CLK3 SLC9B2 ZNF202 TMEM130 MUTYH TTC13 PHLPP2 SRRD FZD3 FLVCR1 ATP7A WDR35 ZNF646 NDC80
NSUN4 ZNF8 SYT2 PHAF1 FKBP9P1 DNAJB12 GPN2 MANSC1 ANKRD44 DOCK5 PARP11 UTP14A IP6K1 PHF6 ZNF391 LMBR1 MRPL3 LIMD1 LSM5 CST7 POLB ZNF252P BYSL HEMGN ZNF654
ARHGAP18 COQ7 ABHD11 L3MBTL3 DISC1 HSD3BP5 HSPA4L ARSK BLOC1S5 RBMXL1 GUSBP1 GLUD2 DNM1P46 INTS5 NAA35 TMEM216 PLCL2 CEP295 DNAAF10 FAM220A PLA2G4E SLC49A4 ZNF432 PM20D2 H1-2
ATP11B CAMSAP1 RWDD2A RALGPS1 FER ZNF585A TBC1D20 GALNT11 HERC4 VPS37C AKIP1 HES4 RAD51D NPIPA7 NHSL1 TRPC1 EARS2 ZNF438 RP11-111M22.2 SCHIP1 EXOC2 SIRPB2 PAQR5 XPO5 UBASH3B
FTH1P2 GRWD1 IHO1 TIMM10B NBPF12 STK3 FGD6 ZBED6 TRAPPC2 AHI1 KNOP1 NR3C2 RINT1 DIPK2A TTPAL SANBR MRPS31P5 MID1 TTC4 TERF1 GAPVD1 SNAPC2 FOCAD PIK3R4 TANC2
CRLF3 C2orf68 SOS2 POLR1A MNAT1 ZNF721 ZXDC MRRF DFFA HOXB4 ITGA2B LAT VRK2 RFX7 H2AC25 MTHFR NAA15 CPOX FAM199X AMIGO1 TXNDC16 SLC33A1 ZNF507 CRTC3 SUDS3
SLC10A5 STARD5 TLR4 SMCHD1 GPATCH11 FOXK2 RBSN XYLT2 LRIG2 CCDC90B TBC1D24 FNTB ARFGEF2 MED1 LTN1 CSNK1G3 PITPNM1 ZNF226 SMIM10L1 NEDD4L USP15 MLH1 UBE3A ZNF248 SBNO1
DPP9 BIVM-ERCC5 ATL2 HOXA3 UNK MACO1 CD38 TINF2 MRPL21 CSPG4P12 FAT1 CUL3 COG8 DNAJC18 STXBP3 MITD1 GDAP2 DDHD1 LPIN2 BTBD19 KMT5A STAMBP ZDHHC16 HNRNPLL ST8SIA1
L3HYPDH PCNX4 MAPK7 SLC10A3 ZNF528 CCN3 CNTRL DIMT1 ZNF445 DUSP5 DNAJB6 SPIDR VIRMA AGGF1 FTSJ1 ING1 CDKN2AIP ZBTB25 COMMD1 RFLNB ZNF805 ARSB ZNF124 DYM TAF11
